# immature T cell proliferation

Organism: Mus musculus
Source: Gene Ontology annotations
Aspect: biological process
Evidence codes: ISO sequence orthology

The expansion of an immature T cell population by cell division.

Genes annotated directly (3):
- Cd209a (CD209a antigen): involved in, ISO
- Cd209c (CD209c antigen): involved in, ISO
- Cd209e (CD209e antigen): involved in, ISO

Further genes annotated to more specific terms (1):
- Wnt4 (WNT family member 4)

Identifier: GO:0033079
Parent terms: is a T cell proliferation
Child terms with annotated genes: immature T cell proliferation in thymus (1)
